Organism: Homo sapiens
Source: miEAA, GO Annotations indirect mature

microRNAs (130):
- hsa-let-7b-5p
- hsa-miR-1227-3p
- hsa-miR-1228-3p
- hsa-miR-122b-3p
- hsa-miR-1233-5p
- hsa-miR-1236-5p
- hsa-miR-124-3p
- hsa-miR-1265
- hsa-miR-128-3p
- hsa-miR-1285-5p
- hsa-miR-1287-5p
- hsa-miR-181c-3p
- hsa-miR-185-5p
- hsa-miR-193a-3p
- hsa-miR-193b-3p
- hsa-miR-204-5p
- hsa-miR-21-3p
- hsa-miR-211-5p
- hsa-miR-2116-3p
- hsa-miR-26b-5p
- hsa-miR-299-3p
- hsa-miR-302f
- hsa-miR-3064-3p
- hsa-miR-30a-5p
- hsa-miR-3120-3p
- hsa-miR-3124-3p
- hsa-miR-3125
- hsa-miR-3135b
- hsa-miR-3187-3p
- hsa-miR-3190-5p
- hsa-miR-339-5p
- hsa-miR-342-3p
- hsa-miR-3605-5p
- hsa-miR-3616-5p
- hsa-miR-3622b-5p
- hsa-miR-369-3p
- hsa-miR-374a-5p
- hsa-miR-374b-5p
- hsa-miR-3914
- hsa-miR-3916
- hsa-miR-3919
- hsa-miR-3977
- hsa-miR-4261
- hsa-miR-4272
- hsa-miR-4275
- hsa-miR-4306
- hsa-miR-4432
- hsa-miR-4433b-5p
- hsa-miR-4436a
- hsa-miR-4491
- hsa-miR-4496
- hsa-miR-4529-5p
- hsa-miR-4531
- hsa-miR-4540
- hsa-miR-4644
- hsa-miR-4646-3p
- hsa-miR-4648
- hsa-miR-4654
- hsa-miR-4657
- hsa-miR-4680-5p
- hsa-miR-4742-5p
- hsa-miR-4747-5p
- hsa-miR-4756-3p
- hsa-miR-4764-5p
- hsa-miR-4765
- hsa-miR-4769-5p
- hsa-miR-4795-5p
- hsa-miR-483-3p
- hsa-miR-5000-3p
- hsa-miR-506-5p
- hsa-miR-5192
- hsa-miR-5196-5p
- hsa-miR-539-5p
- hsa-miR-545-3p
- hsa-miR-548a-5p
- hsa-miR-548ab
- hsa-miR-548ad-5p
- hsa-miR-548ae-5p
- hsa-miR-548ak
- hsa-miR-548am-5p
- hsa-miR-548an
- hsa-miR-548ap-5p
- hsa-miR-548aq-5p
- hsa-miR-548ar-5p
- hsa-miR-548as-5p
- hsa-miR-548au-5p
- hsa-miR-548av-5p
- hsa-miR-548ay-5p
- hsa-miR-548b-5p
- hsa-miR-548bb-5p
- hsa-miR-548c-5p
- hsa-miR-548d-5p
- hsa-miR-548h-5p
- hsa-miR-548i
- hsa-miR-548j-5p
- hsa-miR-548k
- hsa-miR-548l
- hsa-miR-548o-5p
- hsa-miR-548p
- hsa-miR-548w
- hsa-miR-548y
- hsa-miR-552-3p
- hsa-miR-5586-3p
- hsa-miR-559
- hsa-miR-5692b
- hsa-miR-5692c
- hsa-miR-573
- hsa-miR-583
- hsa-miR-6124
- hsa-miR-6512-5p
- hsa-miR-6516-3p
- hsa-miR-653-3p
- hsa-miR-6778-5p
- hsa-miR-6809-5p
- hsa-miR-6832-3p
- hsa-miR-6838-3p
- hsa-miR-6844
- hsa-miR-6847-3p
- hsa-miR-6859-5p
- hsa-miR-6882-3p
- hsa-miR-7-5p
- hsa-miR-759
- hsa-miR-764
- hsa-miR-7847-3p
- hsa-miR-7849-3p
- hsa-miR-8054
- hsa-miR-8083
- hsa-miR-873-5p
- hsa-miR-877-5p
- hsa-miR-9-5p

microRNA set: AP-3 adaptor complex binding (GO:0035651)
